Gene group: Mitochondrial respiratory chain complex iv assembly factors (MCIV-AF)
Species: Drosophila melanogaster
Database: FlyBase gene groups
Identifier: FBgg0002038
Parent terms: subgroup of Mitochondrial respiratory chain complex assembly factors (MC-AF)

Members (24):
Ccdc56, Cep89, CG11562, CG12935, CG13018, CG14483, CG15653, CG17776, CG17996, CG31913, CG34242, CG4186, CG42375, CG42376, CG42496, CG44194, CG4942, Coa7, Cox11, Cox17, l(3)87Df, l(3)neo43, Scox, Surf1
